# MP_NON_OBSTRUCTIVE_HYDROCEPHALY

Organism: Mus musculus
Source: MSigDB 2026.2.Mm, Mammalian Phenotype Ontology

abnormal cerebrospinal fluid absorption where there is no obstruction to fluid flow in the ventricular system

Members (11):
- Add1 (adducin 1)
- Dnaaf3 (dynein, axonemal assembly factor 3)
- Dnaaf5 (dynein, axonemal assembly factor 5)
- E2f5 (E2F transcription factor 5)
- Foxc1 (forkhead box C1)
- Gfap (glial fibrillary acidic protein)
- Odad3 (outer dynein arm docking complex subunit 3)
- Ptpn20 (protein tyrosine phosphatase, non-receptor type 20)
- Stk36 (serine/threonine kinase 36)
- Trp73 (transformation related protein 73)
- Tubb4b (tubulin, beta 4B class IVB)

Exact source: MP:0001893
